Organism: Homo sapiens
Source: Harmonizome dataset Pathway Commons Protein-Protein Interactions
Set type: interacting protein
Association: protein-protein associations from low-throughput or high-throughput protein-protein interaction data
Measurement: association by data aggregation

Genes (29):
- BUB1B (BUB1 mitotic checkpoint serine/threonine kinase B)
- HSP90AB1 (heat shock protein 90 alpha family class B member 1)
- MAP2K1 (mitogen-activated protein kinase kinase 1)
- CALU (calumenin)
- HIF1A (hypoxia inducible factor 1 subunit alpha)
- SNCB (synuclein beta)
- JUN (Jun proto-oncogene, AP-1 transcription factor subunit)
- CCNB1 (cyclin B1)
- MAPK1 (mitogen-activated protein kinase 1)
- VRK1 (VRK serine/threonine kinase 1)
- TP73 (tumor protein p73)
- CHEK2 (checkpoint kinase 2)
- TRIP13 (thyroid hormone receptor interactor 13)
- SNCA (synuclein alpha)
- CIB1 (calcium and integrin binding 1)
- BCL2L1 (BCL2 like 1)
- CDC25A (cell division cycle 25A)
- ATF2 (activating transcription factor 2)
- TP53 (tumor protein p53)
- PTPRC (protein tyrosine phosphatase receptor type C)
- AURKA (aurora kinase A)
- YWHAE (tyrosine 3-monooxygenase/tryptophan 5-monooxygenase activation protein epsilon)
- PRNP (prion protein (Kanno blood group))
- NPM1 (nucleophosmin 1)
- SUMO1 (small ubiquitin like modifier 1)
- TOP2A (DNA topoisomerase II alpha)
- PTEN (phosphatase and tensin homolog)
- UBC (ubiquitin C)
- CDC25C (cell division cycle 25C)

Gene set: PLK3
polo-like kinase 3. Cytokine-inducible kinase is a putative serine/threonine kinase. CNK contains both a catalytic domain and a putative regulatory domain. It may play a role in regulation of cell cycle progression and tumorigenesis. [provided by RefSeq, Jul 2008] (NCBI Entrez Gene Database, 1263)
Link: http://www.ncbi.nlm.nih.gov/gene/1263
